PMID30185082-Compound-56
Homo sapiens, Probes & Drugs

Targets (5):
- TMEM97 (transmembrane protein 97): biochemical pActivity 9.26
- SIGMAR1 (sigma receptor chaperone 1): biochemical pActivity 8.89
- SLC6A4 (solute carrier family 6 member 4): biochemical pActivity 5.85
- DRD2 (dopamine receptor D2): biochemical pActivity 5.98
- SLC6A3 (solute carrier family 6 member 3): biochemical pActivity 5.93
